# epiblast cell-extraembryonic ectoderm cell signaling

Organism: Rattus norvegicus
Source: Gene Ontology annotations
Aspect: biological process
Evidence codes: ISO sequence orthology

Any process that mediates the transfer of information from an epiblast cell to an extraembryonic ectoderm cell.

Genes annotated directly (1):
- Nodal (nodal growth differentiation factor): acts upstream of or within, ISO

Identifier: GO:0060802
Parent terms: is a cell-cell signaling
